# positive regulation of lipoprotein lipase activity

Organism: Homo sapiens
Source: Harmonizome dataset GO Biological Process Annotations
Set type: biological process
Association: gene-biological process associations from curated gene annotations
Measurement: association by literature curation

Any process that activates or increases the activity of the enzyme lipoprotein lipase. (Gene Ontology, GO_0051006)

Genes (9):
ABHD5, APOA1, APOA5, APOC2, APOH, GPIHBP1, LMF1, NR1H2, NR1H3

Link: http://amigo.geneontology.org/amigo/term/GO:0051006
